# PMC9151573-18 2022 4345 MOESM2 ESM.xlsx-Cluster Up In GM And SM-Gene Names

Organism: Homo sapiens
Source: Enrichr library Rummagene signatures
Set type: gene sets mined from supplementary tables of open-access papers
Resource: https://rummagene.com/

Labelled up (34):
AGFG1, ARGLU1, CCNL2, CD2AP, CLIC1, CNN2, CPLX2, CTTN, DNAH10, EIF4B, GSPT1, HDGF, HNRNPA2B1, HNRNPF, IGBP1, IGBP1C, KPNA3, MED15, MRE11, NACA, PAK2, RBM17, SEC24A, SHTN1, STAT3,
TAF15, TAGLN, TCEA1, TP53, TTC1, TXN, UBAP2, VCP, YAP1

Study: PMC9151573
